Organism: Homo sapiens
Source: ChEA3 tissue library, retina
Content: genes co-expressed with the factor in samples of this tissue

Co-expressed genes (300):
CCT6A2P, DCP1A, RFXAP, EXOSC8, LSM6, MBD4, MRPS31, HNRNPA1L2, MTERF3, EIF3EP1, DUSP12, MRPS31P4, PHOSPHO2, ZKSCAN8P1, HNRNPR, MAGOHB, TMA16, ZNF202, DUS4L, RP4-635E18.9, RP11-278C7.1, TCERG1, WDR75, RP11-366M4.11, SHLD3,
AGAP5, DHX15, NHEJ1, VCPKMT, SMNDC1, RP11-574K11.31, KLRA1P, MIX23, RP11-163E9.2, EED, ZBTB39, API5, CBX3, CRIPT, RP4-756H11.5, ZFP69, ARL6IP6, FUBP1, TSN, DDX20, MED30, EXOSC9, ZNG1B, TRIT1, DYNLT2,
SFR1, CCNJ, CWC27, CYP2R1, HDAC2, SNRNP48, DYNLT2B, ZNF35, ING3, CEP57, AP3M1, PPWD1, ELOCP19, NUP54, PDCL3, TAF1A, SUPT20H, CCT6A3P, HMGN2, METAP1D, NUCLEOLIN, TMEM218, INTS12, CCDC34, NOL8,
SYNCRIP, RP9, MPHOSPH10, TRMT10A, EDRF1, NSMCE4A, RP11-80H18.3, SMARCAD1, PRPF40A, HMGB1, CSTF3, RPS4XP16, ZRANB2, CTAGE7P, ZSCAN16, LRRC40, CNOT9, KHDRBS1, RP3-468K18.6, TTF1, AC011290.5, ZHX1-C8orf76, CDC23, SRSF3, TIAL1,
CWC22, MAGOH, PBRM1, ABCA11P, ATG12, NEK3, AADAT, C10orf88, TMEM81, MASP2, U2SURP, SRSF7, SKIC3, NOP58, RPAP3, CCDC112, SAAL1, OTUD6B, RP11-434D12.1, ANKRD18EP, SNAPC3, TTC4, SFXN1, MLLT10, TFAM,
RCN1P2, POLR3C, NUFIP1, CPAP, EXOC1, IL18BP, RP11-529F4.1, GPHRB, AGAP6, PRP4K, ZNF354A, GTF3C4, SSB, RP11-488L18.4, CCDC174, ITGB3BP, FNBP4, RNF214, MAP3K7, SIRT1, LBR, NAP1L1, CDCA7, EXTL2, AC069282.6,
MTF2, CMC1, YWHAZP4, RAD21, PANX1, CTD-2010I16.1, RPL5P30, SRSF10, SASS6, C1orf52, COQ3, XPA, PPIEL, PCGF6, SS18L2, FARSB, GTF3C3, CCDC82, COX19, PMS2CL, THUMPD2, MAT2A, IMMP1L, TDG, PUS3,
RP3-382I10.7, ZNF852, ANKRD49, NBPF8, CATSPERH, CNOT6, GNRH1, CCDC73, BICD1, CIBAR1, HNRNPH1, YAE1, TPRKB, GPR19, PTMA, RP5-966M1.7, WDCP, RPSAP41, PPID, RFC4, GATC, NAA16, RP11-408P14.1, C8orf44, ZSCAN9,
DHX9, PRPS1P2, EZH2, CEP170, TMPO, UQCC6, HSPE1-MOB4, PHF14, HNRNPK, MTRF1, SFPQ, UBP1, AGER, DHX36, SUDS3, ANAPC4, PDS5A, INTS8, TRA2A, RP11-295P9.13, RBM8A, C2orf68, FAM76B, PSPC1, EIF2B1,
FAM216A, NSUN6, HNRNPDL, TEX30, GLUD1P3, PRPF39, NDUFAF7, SET, BUD13, DDX12P, PCID2, CASP6, UNC119B, PRPF18, MRM2, CEPT1, MSTO2P, POLB, RP11-381E24.1, AP1AR, AC007386.3, METAP1, RP9P, FAM149B1, RINT1,
SLC10A7, GPR135, TAS2R5, ZFC3H1, AC024937.6, RP4-682C21.2, POLR2D, HNRNPD, MISFA, KLHL23, PPP2R2A, SMC5, SLC36A4, TDP2, AC092835.2, PGBD1, LRRCC1, ZCCHC10, RP11-458I7.1, RPIA, NSD3, PHF20L1, GNL3, UHRF2, CTC-493P15.2,
RP11-551L14.8, RAD51AP1, AASDHPPT, TIMCC, TMEM181, XRCC5, ZNG1E, RP4-777O23.3, ERCC8, ARL14EP, C1orf174, PARP2, LIAS, CDH12P2, TRAF6, PSMD6, RFC5, CBX3P4, RASA1, IQCB1, TRIM45, DCLRE1B, MED4, CCDC14, CCDC59

Transcription factor: TBP (TATA-box binding protein)
